# ZNF341 (zinc finger protein 341) (part 1 of 3)

Organism: Homo sapiens
Source: TFLink, small- and large-scale evidence

Targets (9136):
AAAS, AADAT, AAGAB, AAK1, AAMDC, AANAT, AARS2, AARSD1, AASDH, AASDHPPT, AASS, ABCA2, ABCA3, ABCA5, ABCA6, ABCA7, ABCB10, ABCB4, ABCB6, ABCB8, ABCB9, ABCC10, ABCC4, ABCC5, ABCD2,
ABCD3, ABCF1, ABCF2, ABCF3, ABCG4, ABHD1, ABHD10, ABHD12, ABHD14A, ABHD14A-ACY1, ABHD14B, ABHD15, ABHD16A, ABHD17B, ABHD18, ABHD2, ABHD3, ABHD5, ABHD8, ABI1, ABI2, ABI3BP, ABITRAM, ABL1, ABLIM1,
ABLIM2, ABR, ABRACL, ABT1, ABTB1, ABTB2, ABTB3, ACAA1, ACACA, ACAD10, ACAD11, ACAD8, ACADS, ACADVL, ACAP1, ACAP2, ACAP3, ACAT1, ACAT2, ACBD3, ACBD5, ACBD6, ACBD7, ACCS, ACD,
ACE, ACER2, ACHE, ACIN1, ACKR2, ACLY, ACOT13, ACOT2, ACOT6, ACOT7, ACOT8, ACOT9, ACOX1, ACOXL, ACP1, ACP2, ACP3, ACP5, ACP6, ACP7, ACRV1, ACSBG1, ACSF3, ACSL1, ACSL3,
ACSL4, ACSM3, ACSS1, ACSS2, ACTA2, ACTB, ACTG1, ACTL6A, ACTMAP, ACTN1, ACTN3, ACTR1A, ACTR2, ACTR3C, ACTR6, ACTR8, ACVR1, ACVR1B, ACVR1C, ACVRL1, ACY1, ADA, ADA2, ADAM10, ADAM11,
ADAM15, ADAM17, ADAM19, ADAM22, ADAM23, ADAM29, ADAM8, ADAMTS1, ADAMTS15, ADAMTS16, ADAMTS17, ADAMTS19, ADAMTS20, ADAMTS3, ADAMTS6, ADAMTS9, ADAMTSL1, ADAMTSL3, ADAMTSL5, ADAP1, ADAP2, ADAR, ADARB1, ADARB2, ADAT1,
ADAT2, ADAT3, ADCK1, ADCK2, ADCK5, ADCY3, ADCY5, ADCY6, ADCY7, ADCYAP1R1, ADD1, ADD2, ADD3, ADGRA1, ADGRA2, ADGRA3, ADGRB2, ADGRB3, ADGRE2, ADGRE3, ADGRE5, ADGRF1, ADGRF2P, ADGRF3, ADGRG1,
ADGRG6, ADGRG7, ADGRL1, ADGRL2, ADGRV1, ADHFE1, ADIPOR2, ADISSP, ADK, ADM, ADNP, ADNP2, ADO, ADORA1, ADORA2A, ADPGK, ADPRHL1, ADPRM, ADRA1A, ADRA2A, ADRB1, ADRM1, ADSL, ADSS2, AEBP2,
AEN, AFAP1L1, AFF1, AFF2, AFF3, AFF4, AFG1L, AFG2A, AFG2B, AFG3L2, AFMID, AFTPH, AGA, AGAP1, AGAP2, AGAP3, AGBL2, AGBL5, AGFG1, AGFG2, AGGF1, AGK, AGL, AGO1, AGO2,
AGO3, AGO4, AGPAT1, AGPAT2, AGPAT3, AGPAT4, AGPAT5, AGTPBP1, AHCTF1, AHCYL1, AHCYL2, AHDC1, AHI1, AHNAK, AHNAK2, AHR, AHSA1, AHSA2P, AIDA, AIF1, AIF1L, AIFM1, AIMP2, AIRIM, AJUBA,
AK1, AK2, AK3, AK4, AK6, AK7, AK8, AK9, AKAP1, AKAP10, AKAP12, AKAP13, AKAP19, AKAP5, AKAP7, AKAP8, AKAP9, AKIP1, AKIRIN2, AKR1A1, AKR7A2, AKR7L, AKT1, AKT1S1, AKT2,
AKT3, AKTIP, ALAD, ALCAM, ALDH16A1, ALDH1A2, ALDH2, ALDH3A2, ALDH3B1, ALDH3B2, ALDH4A1, ALDH5A1, ALDH7A1, ALDOA, ALDOC, ALG1, ALG10, ALG11, ALG12, ALG13, ALG1L2, ALG2, ALG3, ALG5, ALG6,
ALG8, ALG9, ALKBH2, ALKBH3, ALKBH4, ALKBH5, ALKBH6, ALKBH7, ALOX12B, ALOXE3, ALPK2, ALPL, ALYREF, AMD1, AMDHD1, AMER3, AMFR, AMH, AMHR2, AMIGO1, AMIGO2, AMMECR1, AMMECR1L, AMN1, AMOT,
AMOTL1, AMOTL2, AMPD2, AMPH, ANAPC1, ANAPC11, ANAPC2, ANAPC5, ANG, ANGEL2, ANGPTL6, ANK1, ANK2, ANK3, ANKAR, ANKDD1A, ANKEF1, ANKFY1, ANKHD1, ANKIB1, ANKLE1, ANKLE2, ANKRD10, ANKRD11, ANKRD12,
ANKRD13A, ANKRD13B, ANKRD13C-DT, ANKRD13D, ANKRD16, ANKRD17, ANKRD18A, ANKRD18B, ANKRD26, ANKRD27, ANKRD28, ANKRD31, ANKRD34A, ANKRD36, ANKRD36B, ANKRD40, ANKRD42, ANKRD44, ANKRD49, ANKRD50, ANKRD52, ANKRD54, ANKRD6, ANKRD65, ANKRD9,
ANKS1A, ANKS1B, ANKS3, ANKUB1, ANKZF1, ANLN, ANO1, ANO10, ANO3, ANO5, ANO6, ANO7, ANO8, ANP32A, ANP32B, ANP32E, ANTKMT, ANTXR1, ANTXR2, ANXA11, ANXA2, ANXA2R, ANXA4, ANXA5, ANXA6,
ANXA7, ANXA9, AOC1, AOPEP, AP1B1, AP1G1, AP1G2, AP1S1, AP1S2, AP1S3, AP2A1, AP2B1, AP2M1, AP2S1, AP3B1, AP3M1, AP3M2, AP3S1, AP3S2, AP4B1, AP4M1, AP4S1, AP5M1, APAF1, APBA1,
APBA2, APBB1IP, APBB2, APBB3, APC, APC2, APCDD1, APCDD1L, APEH, APELA, APEX1, APH1A, API5, APLF, APLN, APLP1, APLP2, APOA4, APOBEC3A, APOBEC3B, APOBEC3C, APOBEC3D, APOBEC3F, APOBEC3G, APOE,
APOL2, APOL6, APOLD1, APOM, APOOL, APP, APPBP2, APRT, APTX, AQP11, AQP3, AQP4, AQP6, AQR, ARAP1, ARB2A, ARC, AREG, ARF3, ARF5, ARF6, ARFGAP1, ARFGEF1, ARFGEF2, ARFIP1,
ARFIP2, ARFRP1, ARG2, ARGFX, ARGLU1, ARHGAP1, ARHGAP11B, ARHGAP12, ARHGAP15, ARHGAP19, ARHGAP21, ARHGAP22, ARHGAP24, ARHGAP25, ARHGAP26, ARHGAP27, ARHGAP31, ARHGAP32, ARHGAP33, ARHGAP4, ARHGAP40, ARHGAP42, ARHGAP44, ARHGAP45, ARHGAP5,
ARHGAP6, ARHGAP9, ARHGDIA, ARHGEF1, ARHGEF10, ARHGEF11, ARHGEF12, ARHGEF16, ARHGEF17, ARHGEF19, ARHGEF2, ARHGEF28, ARHGEF3, ARHGEF37, ARHGEF40, ARHGEF6, ARHGEF7, ARID1A, ARID1B, ARID2, ARID3A, ARID3B, ARID4A, ARID4B, ARID5A,
ARID5B, ARIH1, ARIH2, ARK2N, ARL10, ARL13B, ARL15, ARL3, ARL4A, ARL6IP1, ARL6IP4, ARL6IP5, ARL6IP6, ARL8B, ARMC10, ARMC2, ARMC5, ARMC7, ARMC8, ARMC9, ARMH3, ARMH4, ARNT, ARPC1A, ARPC1B,
ARPC5, ARPC5L, ARPIN, ARPIN-AP3S2, ARRB1, ARRB2, ARRDC1, ARRDC2, ARRDC3, ARSA, ARSB, ARSI, ARSJ, ARSK, ART5, ARTN, ARV1, AS3MT, ASAH1, ASAH2B, ASAP3, ASB1, ASB2, ASB8, ASCC1,
ASCC3, ASDURF, ASF1A, ASF1B, ASGR1, ASH1L, ASH2L, ASIC1, ASMTL, ASNS, ASNSD1, ASPG, ASPH, ASPHD1, ASPHD2, ASTE1, ASXL1, ASXL2, ASXL3, ATAD1, ATAD2, ATAD2B, ATAD3B, ATF1, ATF2,
ATF3, ATF7, ATF7-NPFF, ATF7IP, ATG10, ATG101, ATG12, ATG13, ATG16L2, ATG2A, ATG2B, ATG3, ATG4A, ATG4B, ATG4C, ATG4D, ATG5, ATG9A, ATIC, ATL1, ATL2, ATN1, ATOH1, ATOSA, ATOX1,
ATP10D, ATP11A, ATP11B, ATP11C, ATP13A1, ATP13A3, ATP13A4, ATP1A1, ATP1B1, ATP1B2, ATP1B3, ATP23, ATP2A2, ATP2A3, ATP2B1, ATP2B4, ATP2C1, ATP5F1B, ATP5F1D, ATP5F1E, ATP5MC1, ATP5MC2, ATP5PF, ATP6AP2, ATP6V0A1,
ATP6V0B, ATP6V0C, ATP6V0E2, ATP6V1A, ATP6V1B2, ATP6V1D, ATP6V1E1, ATP6V1E2, ATP6V1F, ATP6V1G2, ATP6V1G2-DDX39B, ATP7A, ATP7B, ATP8A1, ATP8B2, ATP8B3, ATPAF1, ATPAF2, ATPSCKMT, ATR, ATRAID, ATRIP, ATRX, ATXN1, ATXN10,
ATXN1L, ATXN2, ATXN2L, ATXN7, ATXN7L1, ATXN7L2, ATXN7L3, AURKA, AURKAIP1, AURKB, AUTS2, AVL9, AVPI1, AVPR1A, AVPR1B, AXIN1, AXIN2, AXL, AZI2, AZIN1, AZIN2, B2M, B3GALNT2, B3GALT4, B3GALT5,
B3GAT3, B3GLCT, B3GNT2, B3GNT3, B3GNT4, B3GNT7, B4GALNT1, B4GALT2, B4GALT3, B4GALT4, B4GALT6, B4GALT7, B9D1, BAALC, BACE1, BACH1, BACH2, BAD, BAG3, BAG4, BAG5, BAG6, BAHCC1, BAHD1, BAIAP2,
BAIAP3, BANF1, BANK1, BANP, BAP1, BAP18, BARD1, BARX1, BASP1, BATF2, BATF3, BAX, BAZ1A, BAZ1B, BAZ2A, BAZ2B, BBC3, BBIP1, BBLN, BBOF1, BBS10, BBS9, BBX, BCAP29, BCAR1,
BCAR3, BCAS2, BCAS3, BCAT1, BCAT2, BCDIN3D, BCKDHA, BCKDHB, BCKDK, BCL11A, BCL11B, BCL2, BCL2A1, BCL2L1, BCL2L11, BCL2L12, BCL2L13, BCL2L2, BCL3, BCL6, BCL7B, BCL7C, BCL9, BCL9L, BCLAF1,
BCOR, BCORL1, BCR, BCS1L, BDH1, BDKRB2, BDNF, BECN1, BEGAIN, BEND3, BEND6, BEST1, BET1, BET1L, BEX4, BFAR, BFSP1, BFSP2, BHLHE22, BHLHE40, BHLHE41, BICD1, BICDL1, BICRA, BICRAL,
BIK, BIN1, BIN2, BIRC2, BIRC3, BIRC5, BIRC6, BIRC7, BIVM, BKGD, BLOC1S2, BLOC1S3, BLOC1S6, BLTP1, BLTP2, BLTP3A, BLVRA, BLZF1, BMAL1, BMAL2, BMI1, BMP1, BMP2K, BMP3, BMP4,
BMP6, BMP7, BMP8A, BMP8B, BMPR1A, BMPR1B, BMPR2, BMS1, BNC2, BNIP3L, BNIPL, BOC, BOD1, BOLA1, BOLA3, BORCS5, BPHL, BPNT2, BPTF, BRAF, BRAP, BRAT1, BRCA1, BRD1, BRD10,
BRD2, BRD3, BRD4, BRD8, BRF1, BRI3, BRIP1, BRIX1, BRME1, BROX, BRPF1, BRPF3, BRSK1, BRWD1, BSCL2, BSDC1, BSG, BSN, BST2, BTBD1, BTBD2, BTBD3, BTBD7, BTBD8, BTC,
BTF3, BTF3L4, BTG1, BTK, BTLA, BTN2A1, BUB1, BUB3, BUD13, BUD23, BYSL, BZW1, C10orf143, C11orf21, C11orf24, C11orf65, C11orf68, C11orf71, C11orf96, C11orf98, C12orf42, C12orf57, C12orf76, C14orf180, C14orf93,
C15orf40, C15orf62, C16orf46, C16orf54, C16orf86, C17orf100, C17orf58, C17orf75, C18orf21, C18orf32, C18orf54, C19orf25, C19orf38, C19orf47, C19orf53, C1GALT1, C1GALT1C1, C1orf116, C1orf159, C1orf174, C1orf21, C1orf216, C1orf35, C1orf50, C1orf52,
C1orf53, C1orf74, C1QBP, C1QTNF1, C1QTNF6, C1R, C1RL, C20orf204, C21orf58, C21orf91, C22orf39, C2CD2L, C2CD3, C2CD4A, C2CD4C, C2CD5, C2orf15, C2orf42, C2orf68, C2orf69, C2orf76, C3, C3orf38, C3orf52, C3orf62,
C3orf70, C3orf86P, C4orf33, C4orf36, C4orf46, C4orf51, C5, C5AR1, C5orf15, C5orf22, C5orf24, C5orf34, C5orf47, C6orf118, C6orf120, C6orf141, C6orf47, C6orf58, C6orf62, C7, C8orf33, C8orf34, C8orf44, C8orf58, C8orf88,
C9orf43, C9orf72, C9orf85, CA11, CA12, CA13, CA14, CAAP1, CAB39, CAB39L, CABIN1, CABLES1, CABLES2, CACHD1, CACNA1C, CACNA1D, CACNA1E, CACNA1F, CACNA2D1, CACNA2D3, CACNB1, CACNB2, CACNB3, CACNB4, CACTIN,
CACUL1, CADM1, CADPS2, CAGE1, CALCOCO1, CALCOCO2, CALCR, CALD1, CALM1, CALM2, CALM3, CALR3, CAMK1D, CAMK1G, CAMK2B, CAMK2D, CAMK2N1, CAMK2N2, CAMK4, CAMKK1, CAMKMT, CAMLG, CAMSAP2, CAMTA1, CAMTA2,
CAND1, CANX, CAP1, CAP2, CAPG, CAPN1, CAPN10, CAPN12, CAPN14, CAPNS1, CAPRIN1, CAPRIN2, CAPS2, CAPZA1, CAPZB, CARD10, CARD19, CARD8, CARF, CARHSP1, CARM1, CARMIL1, CARMIL2, CARNMT1, CARS1,
CARS2, CASC3, CASD1, CASK, CASP1, CASP3, CASP5, CASP6, CASP7, CASP8, CASP9, CASS4, CAST, CASTOR1, CASTOR2, CASTOR3P, CAT, CATSPERD, CATSPERG, CAV1, CAVIN1, CBFA2T2, CBFA2T3, CBL, CBLB,
CBLL1, CBLN3, CBR1, CBR3, CBR4, CBX2, CBX3, CBX4, CBX5, CBX6, CBX8, CC2D1A, CC2D1B, CC2D2B, CCAR1, CCAR2, CCBE1, CCDC102A, CCDC102B, CCDC106, CCDC107, CCDC112, CCDC12, CCDC122, CCDC126,
CCDC136, CCDC137, CCDC142, CCDC146, CCDC148, CCDC154, CCDC157, CCDC159, CCDC163, CCDC169, CCDC171, CCDC175, CCDC18, CCDC184, CCDC187, CCDC22, CCDC24, CCDC28B, CCDC3, CCDC30, CCDC33, CCDC34, CCDC38, CCDC40, CCDC42,
CCDC43, CCDC47, CCDC51, CCDC57, CCDC59, CCDC6, CCDC61, CCDC62, CCDC66, CCDC68, CCDC69, CCDC7, CCDC71L, CCDC74A, CCDC74B, CCDC77, CCDC78, CCDC8, CCDC80, CCDC82, CCDC83, CCDC85A, CCDC85C, CCDC86, CCDC87,
CCDC88A, CCDC88B, CCDC88C, CCDC9, CCDC90B, CCDC91, CCDC92, CCDC97, CCDC9B, CCL25, CCL3, CCL3L1, CCL4, CCL4L1, CCM2, CCN1, CCN2, CCN3, CCNA1, CCNA2, CCNB1, CCNB2, CCNC, CCND1, CCND2,
CCND3, CCNDBP1, CCNE1, CCNE2, CCNG1, CCNG2, CCNH, CCNI, CCNI2, CCNJL, CCNL1, CCNL2, CCNQ, CCNT1, CCNY, CCNYL1, CCP110, CCPG1, CCR1, CCR10, CCR7, CCRL2, CCS, CCSAP, CCSER1,
CCT3, CCT5, CCT6B, CCT8, CD101, CD109, CD151, CD164, CD1D, CD200, CD22, CD27, CD28, CD2AP, CD2BP2, CD38, CD4, CD44, CD47, CD48, CD53, CD55, CD58, CD63, CD68,
CD72, CD74, CD79A, CD79B, CD81, CD82, CD83, CD8A, CD9, CD96, CD99, CD99L2, CDAN1, CDC123, CDC14A, CDC14B, CDC16, CDC20B, CDC25A, CDC25B, CDC25C, CDC26, CDC27, CDC34, CDC40,
CDC42, CDC42BPA, CDC42EP1, CDC42EP2, CDC42EP3, CDC42EP5, CDC42SE1, CDC42SE2, CDC45, CDC50A, CDC5L, CDC7, CDC73, CDCA2, CDCA3, CDCA4, CDCA7, CDCA7L, CDCA8, CDCP1, CDH2, CDH22, CDH24, CDH3, CDHR1,
CDHR2, CDHR3, CDHR5, CDIP1, CDIPT, CDK1, CDK11A, CDK11B, CDK12, CDK13, CDK16, CDK17, CDK18, CDK19, CDK2, CDK20, CDK2AP2, CDK4, CDK5, CDK5R1, CDK5R2, CDK5RAP1, CDK5RAP3, CDK6, CDK8,
CDK9, CDKAL1, CDKL1, CDKL3, CDKL4, CDKL5, CDKN1A, CDKN1B, CDKN2A, CDKN2AIP, CDKN2C, CDKN3, CDNF, CDO1, CDON, CDPF1, CDR2, CDS1, CDV3, CDX2, CDYL, CEACAM19, CEACAM20, CEACAM21, CEBPA,
CEBPB, CEBPD, CEBPG, CEBPZ, CECR2, CELA3A, CELF1, CELF2, CELF6, CELSR2, CELSR3, CEMIP2, CEMP1, CENPB, CENPBD1P, CENPC, CENPH, CENPK, CENPM, CENPN, CENPO, CENPQ, CENPS, CENPS-CORT, CENPT,
CEP104, CEP112, CEP120, CEP128, CEP131, CEP135, CEP15, CEP152, CEP170, CEP19, CEP192, CEP20, CEP250, CEP290, CEP41, CEP43, CEP55, CEP57, CEP57L1, CEP68, CEP72, CEP76, CEP83, CEP85, CEP85L,
CEP89, CEP95, CEPT1, CERCAM, CERS1, CERS2, CERS5, CERS6, CERT1, CES2, CES5A, CETN2, CETN3, CFAP119, CFAP161, CFAP20, CFAP206, CFAP20DC, CFAP210, CFAP276, CFAP298, CFAP298-TCP10L, CFAP36, CFAP410, CFAP52,
CFAP54, CFAP61, CFAP68, CFAP73, CFAP74, CFAP90, CFAP92, CFAP97, CFAP99, CFDP1, CFL1, CFL2, CFLAR, CFP, CGAS, CGGBP1, CGN, CGNL1, CGRRF1, CH25H, CHADL, CHAF1A, CHAMP1, CHCHD4, CHCHD7,
CHCT1, CHD1, CHD1L, CHD2, CHD3, CHD4, CHD6, CHD7, CHD8, CHD9, CHEK1, CHEK2, CHFR, CHIC2, CHKB, CHKB-CPT1B, CHL1, CHLSN, CHM, CHML, CHMP1A, CHMP3, CHMP4A, CHMP4B, CHMP7,
CHN1, CHN2, CHORDC1, CHP1, CHP2, CHRAC1, CHRM3, CHRNA3, CHRNA5, CHRNA7, CHRNB1, CHRNB4, CHRNE, CHST10, CHST11, CHST15, CHST2, CHST3, CHST7, CHST8, CHTF18, CHTF8, CHTOP, CHUK, CIAO2B,
CIART, CIBAR1, CIC, CIDEB, CIITA, CILP, CILP2, CIMAP3, CIMIP2B, CIMIP2C, CIMIP6, CIP2A, CIPC, CIRBP, CIRSR, CISD2, CISD3, CISH, CIT, CITED1, CITED2, CITED4, CIZ1, CKAP2, CKAP4,
CKAP5, CKB, CKLF, CKLF-CMTM1, CLASP1, CLASP2, CLASRP, CLBA1, CLCC1, CLCF1, CLCN2, CLCN3, CLCN5, CLCNKB, CLDN12, CLDN3, CLDN6, CLDND1, CLEC16A, CLEC2B, CLEC2L, CLECL1, CLHC1, CLIC1, CLIC3,
CLIC4, CLINT1, CLIP1, CLIP2, CLK3, CLK4, CLMP, CLN3, CLN5, CLN8, CLNS1A, CLOCK, CLP1, CLPSL1, CLPX, CLSPN, CLSTN1, CLSTN2, CLTA, CLTB, CLTC, CLU, CLVS1, CLVS2, CLYBL,
CMBL, CMC2, CMKLR1, CMKLR2, CMPK1, CMTM3, CMTM8, CMTR1, CMTR2, CNBP, CNDP2, CNEP1R1, CNGA1, CNIH1, CNIH2, CNIH3, CNIH4, CNKSR3, CNN2, CNN3, CNNM2, CNNM3, CNNM4, CNOT10, CNOT11,
CNOT12, CNOT2, CNOT4, CNOT6, CNOT6L, CNOT8, CNOT9, CNP, CNPPD1, CNPY4, CNR1, CNRIP1, CNTN1, CNTNAP1, CNTNAP2, CNTNAP3, CNTRL, CNTROB, COA1, COA6, COA7, COA8, COASY, COBLL1, COCH,
COG1, COG2, COG7, COG8, COL10A1, COL12A1, COL13A1, COL14A1, COL16A1, COL18A1, COL1A1, COL1A2, COL24A1, COL25A1, COL27A1, COL28A1, COL2A1, COL4A3, COL4A4, COL4A5, COL4A6, COL6A1, COL8A1, COL9A2, COLGALT1,
COLGALT2, COMMD1, COMMD10, COMMD3, COMMD3-BMI1, COMMD5, COMMD6, COMMD8, COMTD1, COP1, COPB1, COPE, COPRS, COPS2, COPS3, COPS4, COPS5, COPS7A, COPS7B, COPS8, COPZ1, COQ10A, COQ10B, COQ5, COQ8A,
COQ8B, CORO1A, CORO1C, CORO2A, CORO6, COTL1, COX10, COX11, COX14, COX15, COX16, COX17, COX20, COX5A, COX5B, COX6A1, COX6B1, COX6B2, COX6C, COX7A2, COX7A2L, COX8A, COXFA4L3, CP, CPAMD8,
CPAP, CPE, CPEB1, CPEB2, CPEB3, CPEB4, CPED1, CPLX2, CPM, CPNE1, CPNE8, CPOX, CPPED1, CPS1, CPSF3, CPSF4, CPSF4L, CPT2, CPVL, CR1, CR2, CRABP2, CRACD, CRACR2A, CRACR2B,
CRADD, CRAT, CRB1, CRCP, CREB1, CREB3, CREB3L4, CREB5, CREBBP, CREBL2, CREBRF, CREBZF, CREG1, CRELD1, CRELD2, CREM, CRHR1, CRIM1, CRIP1, CRIP2, CRIP3, CRIPT, CRISPLD2, CRK, CRLF2,
CRMP1, CRNKL1, CROCC, CROT, CRTAP, CRTC1, CRTC2, CRTC3, CRY1, CRY2, CRYBG3, CRYGN, CRYL1, CRYM, CRYZL1, CS, CSAD, CSF1, CSGALNACT2, CSK, CSKMT, CSNK1A1, CSNK1D, CSNK1E, CSNK1G1,
CSNK1G2, CSNK1G3, CSNK2A2, CSNK2B, CSPG4, CSPG5, CSPP1, CSRNP1, CSRNP2, CSRNP3, CSRP2, CST3, CST7, CSTB, CSTF1, CSTF3, CT62, CTBP2, CTBS, CTCF, CTDNEP1, CTDSP1, CTDSP2, CTDSPL2, CTF1,
CTIF, CTLA4, CTNNA1, CTNNAL1, CTNNB1, CTNNBL1, CTNND1, CTNND2, CTPS1, CTPS2, CTSA, CTSB, CTSC, CTSD, CTSH, CTSS, CTTN, CTTNBP2, CTTNBP2NL, CTU1, CTXND1, CUEDC1, CUEDC2, CUL1, CUL2,
CUL3, CUL4B, CUL5, CUL7, CUL9, CUTA, CUTC, CUX1, CWC15, CWC25, CWF19L1, CXADR, CXCL1, CXCL2, CXCL3, CXCL8, CXCR2, CXCR3, CXCR4, CXXC4, CXXC5, CYB561A3, CYB561D1, CYB561D2, CYB5D1,
CYB5D2, CYB5R1, CYB5R2, CYB5R4, CYB5R5, CYBA, CYBC1, CYBRD1, CYCS, CYFIP1, CYGB, CYLD, CYP11A1, CYP1B1, CYP20A1, CYP24A1, CYP26A1, CYP26B1, CYP27B1, CYP27C1, CYP2B6, CYP2C9, CYP2R1, CYP2W1, CYP39A1,
CYP3A5, CYP46A1, CYP4V2, CYP4X1, CYREN, CYRIB, CYTH1, CYTH2, CYTIP, CZIB, DAB1, DAB2IP, DACH1, DACT1, DALRD3, DAP3, DAPK2, DAPK3, DAPP1, DARS1, DAXX, DAZAP1, DBF4B, DBI, DBN1,
DBNDD1, DBP, DBT, DBX2, DCAF10, DCAF11, DCAF12, DCAF13, DCAF15, DCAF16, DCAF17, DCAF5, DCAF6, DCAF7, DCAF8, DCAKD, DCDC2, DCHS2, DCLK1, DCLRE1A, DCLRE1B, DCP1A, DCP2, DCPH1, DCTD,
DCTN1, DCTN2, DCTN3, DCTN4, DCTN5, DCTN6, DCUN1D2, DCUN1D3, DCUN1D4, DCXR, DDA1, DDAH2, DDB1, DDB2, DDHD2, DDI2, DDIAS, DDIT3, DDIT4, DDN, DDR1, DDX1, DDX10, DDX11, DDX17,
DDX18, DDX21, DDX23, DDX24, DDX27, DDX31, DDX39A, DDX39B, DDX3X, DDX41, DDX42, DDX46, DDX49, DDX5, DDX50, DDX51, DDX52, DDX55, DDX56, DDX60, DDX60L, DEDD, DEF6, DEF8, DEGS1,
DELE1, DENND1B, DENND2A, DENND2B, DENND2D, DENND3, DENND4A, DENND4B, DENND4C, DENND5A, DENND5B, DENND6B, DEPDC1B, DEPDC4, DEPDC5, DEPP1, DERL3, DERPC, DEXI, DFFA, DFFB, DGAT1, DGCR8, DGKA, DGKD,
DGKE, DGKH, DGKZ, DGLUCY, DHDDS, DHDH, DHFR, DHFR2, DHH, DHPS, DHRS12, DHRS13, DHRS3, DHRS7, DHX16, DHX29, DHX30, DHX32, DHX33, DHX36, DHX38, DHX40, DHX57, DIABLO, DIAPH1,
DIAPH2, DIAPH3, DICER1, DIDO1, DIMT1, DIO2, DIP2A, DIP2C, DIPK1A, DIPK1B, DIRAS2, DIS3, DIS3L, DISC1, DISP1, DISP3, DIXDC1, DKC1, DKK1, DKK2, DLAT, DLD, DLEU1, DLG1, DLG3,
DLG4, DLG5, DLGAP4, DLGAP5, DLK2, DLL1, DLL3, DLL4, DLST, DLX1, DLX3, DLX6, DMAC2, DMAP1, DMC1, DMKN, DMPK, DMRT3, DMRTA1, DMTF1, DMTN, DMWD, DMXL1, DMXL2, DNA2,
DNAAF1, DNAAF19, DNAAF3, DNAAF4, DNAAF5, DNAAF8, DNAAF9, DNAH11, DNAH14, DNAH6, DNAI1, DNAI3, DNAI7, DNAJA1, DNAJB1, DNAJB11, DNAJB12, DNAJB13, DNAJB14, DNAJB2, DNAJB4, DNAJB6, DNAJB9, DNAJC1, DNAJC10,
DNAJC13, DNAJC14, DNAJC16, DNAJC17, DNAJC18, DNAJC19, DNAJC2, DNAJC22, DNAJC25, DNAJC25-GNG10, DNAJC27, DNAJC28, DNAJC30, DNAJC5B, DNAJC6, DNAJC7, DNAJC8, DNAJC9, DNAL1, DNASE1, DNASE1L1, DNASE1L2, DNASE1L3, DNASE2, DNER,
DNM1, DNM2, DNM3, DNMBP, DNMT3A, DNTTIP1, DOC2A, DOCK10, DOCK11, DOCK4, DOCK6, DOCK7, DOCK8, DOCK9, DOK1, DOK2, DOK3, DOK4, DOLK, DONSON, DOP1A, DOP1B, DORIP1, DPAGT1, DPCD,
DPF1, DPF3, DPH1, DPH3, DPH5, DPH7, DPM3, DPP10, DPP3, DPP4, DPP7, DPP8, DPY19L1, DPY19L2, DPY19L3, DPY19L4, DPY30, DPYD, DPYSL2, DPYSL3, DPYSL5, DR1, DRAM1, DRAM2, DRAP1,
DRC10, DRC3, DRC4, DRC7, DRC8, DRD4, DRG2, DROSHA, DSC2, DSC3, DSCAML1, DSE, DSG2, DSP, DST, DSTN, DSTYK, DTD1, DTNA, DTNB, DTWD1, DTX1, DTX3, DTX3L, DTX4,
DTYMK, DUS3L, DUSP1, DUSP10, DUSP11, DUSP12, DUSP13B, DUSP14, DUSP15, DUSP16, DUSP18, DUSP2, DUSP22, DUSP3, DUSP4, DUSP6, DUSP7, DUT, DVL3, DXO, DYNC1I2, DYNC2H1, DYNC2I2, DYNC2LI1, DYNLL1,
DYNLL2, DYNLRB1, DYNLRB2, DYNLT2B, DYNLT3, DYRK1A, DYRK1B, DYRK2, DYRK3, DYRK4, DYTN, DZIP1, DZIP1L, DZIP3, E2F3, E2F5, E2F8, E4F1, EAF1, EBAG9, EBF2, EBF4, EBI3, EBP, ECE1,
ECE2, ECHDC1, ECHDC2, ECHS1, ECI1, ECI2, ECM1, ECPAS, ECT2, EDARADD, EDC3, EDEM1, EDEM3, EDRF1, EED, EEF1A1, EEF1A2, EEF1AKMT1, EEF1AKMT2, EEF1AKMT4, EEF1AKMT4-ECE2, EEF1B2, EEF1D, EEF1G, EEF2,
EEF2KMT, EEFSEC, EEIG1, EEPD1, EFCAB10, EFCAB13, EFCAB14, EFCAB5, EFCAB7, EFEMP1, EFEMP2, EFHB, EFHC1, EFHD2, EFNA1, EFNA2, EFNA3, EFNA5, EFNB1, EFNB3, EFR3B, EFTUD2, EGFR, EGLN1, EGLN2,
EGR1, EGR2, EGR3, EHBP1, EHD1, EHHADH, EHMT1, EID1, EID2, EID2B, EIF1, EIF1AD, EIF2A, EIF2AK1, EIF2AK3, EIF2AK4, EIF2B1, EIF2B2, EIF2B4, EIF2B5, EIF2D, EIF2S1, EIF2S2, EIF2S3, EIF3A,
EIF3B, EIF3F, EIF3H, EIF3J, EIF3L, EIF4A1, EIF4A2, EIF4A3, EIF4E, EIF4E1B, EIF4E2, EIF4EBP1, EIF4EBP2, EIF4ENIF1, EIF4G2, EIF4G3, EIF5, ELAC1, ELAC2, ELANE, ELAPOR1, ELAPOR2, ELAVL2, ELF1, ELF2,
ELF4, ELK1, ELK3, ELK4, ELL, ELL3, ELMO1, ELMO2, ELMOD1, ELMOD3, ELOA, ELOB, ELOC, ELOF1, ELOVL1, ELOVL3, ELOVL6, ELOVL7, ELP1, ELP2, ELP5, ELP6, EMB, EMC10, EMC3,
EMC6, EMC9, EMD, EME1, EME2, EMG1, EMILIN2, EML1, EML2, EML3, EML6, EMP2, EMSY, EMX2, EN2, ENAH, ENC1, ENDOV, ENKD1, ENKUR, ENO1, ENO2, ENO3, ENOSF1, ENOX1,
ENOX2, ENPP1, ENPP3, ENPP4, ENPP5, ENTPD4, ENTPD6, ENTREP2, ENTREP3, EOGT, EOLA1, EOLA2, EP300, EP400, EP400P1, EPAS1, EPB41, EPB41L1, EPB41L2, EPB41L3, EPB41L4A, EPB41L5, EPC1, EPC2, EPCAM,
EPDR1, EPHA3, EPHA4, EPHA5, EPHA7, EPHB1, EPHB4, EPHB6, EPHX2, EPM2A, EPM2AIP1, EPN1, EPN3, EPOR, EPPK1, EPRS1, EPS15, EPS8, EPS8L1, EPS8L2, EPSTI1, ERAL1, ERAP2, ERBB2, ERBB3,
ERBB4, ERBIN, ERC1, ERCC1, ERCC3, ERCC5, ERCC6, ERCC6L2, ERCC8, ERF, ERG, ERG28, ERGIC1, ERH, ERI1, ERI2, ERICH5, ERICH6B, ERLIN1, ERLIN2, ERMAP, ERMN, ERMP1, ERN1, ERP29,
ERP44, ERRFI1, ERV3-1, ERVK3-1, ESAM, ESCO1, ESCO2, ESD, ESF1, ESPN, ESPNL, ESR2, ESRP1, ESRP2, ESRRA, ESRRB, ESYT1, ESYT2, ETFBKMT, ETFDH, ETFRF1, ETNK2, ETS1, ETS2, ETV1,
ETV2, ETV3, ETV4, ETV5, ETV6, EVA1A, EVA1B, EVA1C, EVC, EVI2A, EVL, EWSR1, EXD1, EXD2, EXD3, EXO5, EXOC1, EXOC2, EXOC3, EXOC3L1, EXOC5, EXOC7, EXOSC1, EXOSC3, EXOSC4,
EXOSC6, EXOSC7, EXOSC8, EXPH5, EXT2, EXTL2, EXTL3, EYA1, EYA4, EZH1, EZH2, EZR, F10, F11R, F12, F2R, F2RL1, F5, F8, FAABTP, FAAP100, FAAP20, FAAP24, FABP3, FABP6,
FADS1, FADS2, FADS3, FAF2, FAHD2A, FAIM, FAM107B, FAM110A, FAM110C, FAM111A, FAM111B, FAM114A1, FAM114A2, FAM117A, FAM117B, FAM120A, FAM120AOS, FAM120B, FAM131A, FAM131B, FAM133A, FAM133B, FAM13A, FAM13B, FAM13C,
FAM149A, FAM149B1, FAM151B, FAM156A, FAM161A, FAM163B, FAM167A, FAM168A, FAM169A, FAM174B, FAM174C, FAM181B, FAM184A, FAM185A, FAM186A, FAM187A, FAM193A, FAM193B, FAM199X, FAM204A, FAM20B, FAM20C, FAM216A, FAM217B, FAM218A,
FAM219A, FAM219B, FAM221B, FAM222A, FAM222B, FAM227A, FAM227B, FAM228B, FAM241B, FAM24B, FAM3A, FAM3C, FAM43A, FAM47E, FAM50A, FAM53A, FAM53C, FAM76A, FAM76B, FAM78A, FAM78B, FAM81A, FAM81B, FAM89A, FAM8A1,
FAN1, FANCA, FANCB, FANCC, FANCE, FANCF, FANCG, FANCI, FANCM, FANK1, FAR1, FAR2, FARP1, FARP2, FARS2, FAS, FASN, FASTK, FASTKD2, FASTKD3, FASTKD4, FASTKD5, FAXDC2, FBF1, FBH1,
FBLIM1, FBLL1, FBLN1, FBN1, FBN2, FBN3, FBRS, FBRSL1, FBXL12, FBXL13, FBXL14, FBXL15, FBXL17, FBXL18, FBXL19, FBXL2, FBXL20, FBXL22, FBXL5, FBXL6, FBXL7, FBXL8, FBXO10, FBXO11, FBXO16,
FBXO17, FBXO22, FBXO24, FBXO27, FBXO30, FBXO31, FBXO32, FBXO33, FBXO34, FBXO36, FBXO38, FBXO4, FBXO41, FBXO42, FBXO45, FBXO46, FBXO48, FBXO5, FBXO7, FBXO9, FBXW2, FBXW7, FCHO1, FCHSD1, FCHSD2,
FCMR, FCSK, FDFT1, FDPS, FDX1, FDX2, FDXACB1, FDXR, FEM1B, FEM1C, FEN1, FERMT1, FES, FEV, FEZ2, FFAR2, FGD1, FGD2, FGD3, FGD4, FGD6, FGF12, FGF13, FGF18, FGF19,
FGF20, FGF4, FGF5, FGF8, FGFBP3, FGFR1, FGFR1OP2, FGFR4, FGFRL1, FGGY, FGL2, FGR, FH, FHAD1, FHIP2A, FHIP2B, FHIT, FHL1, FHL3, FHOD1, FHOD3, FIBCD1, FIBP, FIGN, FILIP1,
FIS1, FIZ1, FJX1, FKBP10, FKBP11, FKBP14, FKBP15, FKBP1A, FKBP1B, FKBP3, FKBP7, FLAD1, FLCN, FLI1, FLII, FLNB, FLOT1, FLOT2, FLRT3, FLT3, FLT3LG, FLYWCH2, FMC1, FMN1, FMN2,
FMNL1, FMNL3, FMO5, FMR1, FN1, FNBP1, FNBP4, FNDC11, FNDC3A, FNDC4, FNDC5, FNIP2, FNTA, FNTB, FOCAD, FOS, FOSB, FOSL2, FOXA1, FOXA2, FOXA3, FOXB1, FOXD1, FOXF1, FOXF2,
FOXG1, FOXJ1, FOXJ2, FOXJ3, FOXL1, FOXM1, FOXN2, FOXN3, FOXN4, FOXO1, FOXO3, FOXO4, FOXO6, FOXP1, FOXP2, FOXP4, FOXQ1, FOXRED1, FPGT, FRAS1, FREM2, FRMD4A, FRMD4B, FRMD5, FRMD6,
FRS2, FRS3, FRYL, FRZB, FSBP, FSCN1, FSD1, FSD2, FSIP1, FST, FSTL3, FTCD, FTCDNL1, FTO, FTSJ3, FUBP1, FUBP3, FUCA2, FUNDC1, FUNDC2, FURIN, FUS, FUT4, FUT8, FUZ,
FXN, FXR1, FXR2, FXYD2, FXYD3, FXYD6, FXYD7, FYB2, FYN, FYRD1, FYTTD1, FZD1, FZD3, FZD4, FZD5, FZD6, FZR1, G2E3, G3BP1, G3BP2, G6PC3, GAB1, GAB2, GABARAP, GABARAPL1,
GABARAPL2, GABBR1, GABPA, GABPB1, GABPB2, GABRB3, GABRR1, GAD1, GAD2, GADD45A, GADD45B, GADD45G, GALK1, GALK2, GALNT1, GALNT10, GALNT11, GALNT13, GALNT14, GALNT18, GALNT2, GALNT3, GALNT4, GALNT5, GALNT6,
GALNT7, GALNT9, GALNTL5, GALR1, GALT, GAMT, GAN, GANAB, GANC, GAPDH, GAPVD1, GAR1, GAREM1, GARIN1B, GARIN2, GARIN5A, GARNL3, GARRE1, GARS1, GART, GAS1, GAS2, GAS2L1, GAS6, GAS7,
GATA2, GATA3, GATA4, GATA6, GATAD2A, GATAD2B, GATB, GATC, GATD1, GATM, GBA1, GBA2, GBP2, GBP4, GBX1, GCA, GCAT, GCFC2, GCHFR, GCLM, GCN1, GCNT2, GCSAM, GDAP1, GDAP1L1,
GDE1, GDF1, GDF15, GDF5, GDF6, GDI2, GDPD1, GDPD5, GEM, GEMIN4, GEMIN6, GEMIN7, GEMIN8, GEN1, GET1, GET4, GFER, GFI1, GFI1B, GFM1, GFM2, GFOD1, GFPT2, GFRA1, GFRA2,
GFRA3, GFY, GGA1, GGA2, GGA3, GGCT, GGH, GGN, GGNBP2, GGPS1, GHDC, GHR, GID4, GIGYF2, GIMAP6, GIN1, GINS1, GINS2, GINS4, GIPC1, GIPC2, GIPR, GIT1, GIT2, GJA1,
GJA3, GJB6, GJC1, GK, GK5, GKAP1, GLB1, GLB1L, GLB1L3, GLCCI1, GLCE, GLDC, GLG1, GLI1, GLI3, GLIPR1L1, GLIPR2, GLIS1, GLMN, GLO1, GLOD4, GLOD5, GLRA3, GLRX3, GLRX5,
GLS, GLS2, GLT8D1, GLT8D2, GLTP, GLTPD2, GLUD1, GLUL, GLYATL1, GLYR1, GM2A, GMDS, GMEB1, GMFB, GMFG, GMNN, GMPPA, GMPR, GMPR2, GMPS, GNA13, GNAI2, GNAS, GNAT2, GNAZ,
GNB2, GNB4, GNB5, GNE, GNG10, GNG11, GNG5, GNG8, GNGT1, GNL1, GNL3, GNL3L, GNPDA1, GNPDA2, GOLGA1, GOLGA2, GOLGA4, GOLGA7B, GOLGA8B, GOLIM4, GOLM2, GOLPH3, GOLPH3L, GON4L, GON7
